Disease: glycogen storage disease IXa1
Species: Danio rerio
Database: Alliance of Genome Resources disease annotations
Description: A glycogen storage disease IX characterized by hepatomegaly, growth retardation, elevation of glutamate-pyruvate transaminase and glutamate-oxaloacetate transaminase, hypercholesterolemia, hypertriglyceridemia, and fasting hyperketosis, but symptoms gradually disappear with age, that has material basis in X-linked inheritance of mutation in the PHKA2 gene on chromosome Xp22.
Identifier: DOID:0111042
Synonyms: glycogenosis type 9A; glycogenosis type IXa; glycogen storage disease type 9A; glycogen storage disease type IXa; GSD9A; GSD type 9A
Parent terms: is a glycogen storage disease IX; is a X-linked recessive disease
Evidence codes: IEA electronic annotation

Associated genes (1):
- phka2 (phosphorylase kinase, alpha 2 (liver)): implicated via orthology, IEA based on PHKA2 (Hsa), Phka2 (Rno)
